8-oxoguanine deaminase activity
Pseudomonas aeruginosa PAO1, Gene Ontology annotations

Catalysis of the reaction: H+ + 7,8-dihydro-8-oxoguanine + H2O = 7,9-dihydro-1H-purine-2,6,8(3H)-trione + ammonium.

Identifier: GO:0102127
Parent terms: is a hydrolase activity, acting on carbon-nitrogen (but not peptide) bonds, in cyclic amidines
Aspect: molecular function
Evidence codes: IEA electronic annotation

Genes annotated directly (1):
- PA0142 (8-oxoguanine deaminase): enables, IEA
